Organism: Mus musculus
Source: miEAA, NPInter mature

microRNAs (17):
- mmu-miR-106a-5p
- mmu-miR-20a-3p
- mmu-miR-291a-3p
- mmu-miR-302d-3p
- mmu-miR-17-3p
- mmu-miR-690
- mmu-miR-683
- mmu-miR-291b-3p
- mmu-miR-294-3p
- mmu-miR-93-3p
- mmu-miR-1962
- mmu-miR-302a-3p
- mmu-miR-20b-3p
- mmu-miR-302b-3p
- mmu-miR-106b-3p
- mmu-miR-1934-5p
- mmu-miR-295-3p

microRNA set: Tob2
